regulation of translational initiation in response to stress
Canis lupus familiaris, Gene Ontology annotations

Any process that modulates the frequency, rate or extent of translation initiation, as a result of a stimulus indicating the organism is under stress.

Identifier: GO:0043558
Synonyms: regulation of translation initiation in response to stress
Parent terms: is a regulation of translational initiation; is a regulation of translation in response to stress
Child terms with annotated genes: regulation of translation initiation in response to endoplasmic reticulum stress (2)
Aspect: biological process
Evidence codes: IEA electronic annotation

Genes annotated directly (1):
- PPP1R15A (protein phosphatase 1 regulatory subunit 15A): involved in, IEA

Further genes annotated to more specific terms (2):
NCK1 NCK2
